# retromer, tubulation complex

Organism: Mus musculus
Source: Gene Ontology annotations
Aspect: cellular component
Evidence codes: IBA biological aspect of ancestor; IEA electronic annotation; ISO sequence orthology

The dimeric subcomplex of the retromer, believed to be peripherally associated with the membrane. This dimeric complex is responsible for remodeling endosomal membranes to form a tube-structure to which cargo molecules are selected for recycling. The budding yeast complex comprises Vps5p and Vps17p, and may contain multiple copies of a Vps5p/Vps17p dimer. The mammalian complex contains SNX1 or SNX2 dimerized with SNX5 or SNX6.

Genes annotated directly (5):
- Snx2 (sorting nexin 2): part of, IBA; IEA; ISO
- Snx5 (sorting nexin 5): part of, IEA; ISO
- Snx1 (sorting nexin 1): part of, IBA; ISO
- Snx6 (sorting nexin 6): part of, IEA; ISO
- Snx32 (sorting nexin 32): part of, IEA; ISO

Identifier: GO:0030905
Synonyms: heterodimeric membrane-deforming retromer subcomplex; retromer complex, outer shell; SNX-BAR dimer
Parent terms: is a membrane protein complex; part of retromer complex
